# BHLHE22 (basic helix-loop-helix family member e22)

Organism: Homo sapiens
Source: ChEA3 tissue library, skin
Content: genes co-expressed with the factor in samples of this tissue

Co-expressed genes (300):
GAS1 CYP7B1 RAI2 DRGX CPE EGFL6 ECM2 PLPP3 TMEM100 SVEP1 KCND3 FMOD C1R ADRA2A THBS2 SDK1 WNT16 ADGRD1 SEZ6L PDGFRL HPGDS PCDHB4 SLIT3 SOD3 KL
SELENOP SMARCA2 JAM2 COCH INSM1 ACKR3 ITM2A MAN1A1 CCDC152 DPT FIBIN P2RY14 IL22RA2 ELAVL4 SPON1 MTCO3P43 ATP8B4 FNDC1 PHYHIPL RIMBP2 PODN NEXMIF SLC39A8 ANGPTL5 DACH1
SINHCAFP3 C1S SGCG YPEL2 NPNT RP5-1052I5.2 SETBP1 HLF FBLN1 ASXL3 ITM2B TGFBR3 FBLN2 TDRD10 NFIX IL1R1 EBF1 FGF23 HEY2 GGTA1P MAOB PCDHB10 TRIL AC090954.5 NCALD
CLEC3B AXIN2 AUTS2 GFRA1 ZPR1 PTGFR NTN1 ZNF302 ROR2 GASK1B PRELP PDCD4 APCDD1 CNR1 SH3D19 OTUD7A GTF2IP1 ITIH3 SERPING1 RTN1 NFIB PSG2 SVIL NHLH1 EPB41L3
PTPRO MAMDC2 NRXN1 GOLPH3 SLC40A1 PTGIS SLITRK2 HIPK1 CXorf65 GATM RSPO1 COL15A1 LVRN TGFB3 PROS1 CDON ATOH1 ESRRG MGP TOB2 SASH1 DEPTOR LAPTM4A GDF10 PTGDR
CXCL12 CX3CR1 NFIA PCP4 RIPOR3 REEP1 UNCX N4BP2L1 ARHGAP20 TWIST2 HEPACAM2 IGFBP4 CTD-2012B7.1 USH2A PRRG3 TUSC1 NMNAT3 ID4 PGRMC2 ANKRD33B CES1 REM1 TSPAN8 PDZRN3 GRID1
SERTAD4 CTSO RP5-1024G6.9 SPRY1 MXRA5 BCL9P1 SNED1 DKK2 EGR3 NEBL LMCD1 DOK6 MAF BTBD9 THPO EGLN1 CDC50CP LHFPL6 CYP4X1 TMT1A RSPO3 TSKS PARD6B CD7 OR52N5
CPZ BPIFB6 CYP26B1 RP5-875O13.7 NPTN HOXB1 ZNF711 KRT20 GUCY1A2 MRFAP1L1 NPY1R HSF5 AC016831.3 SEMA3G SFRP2 MDFIC OLFML1 AIF1 MAFB SMR3A RP4-669B10.6 FMO1 DPRXP6 ZACNP1 OR6D1P
PCMTD1 EBF3 TRIM8 ISLR SLC26A7 PTH1R RP11-33E15.1 ISM1 AC006335.10 CLDN8 OR13C4 RETREG1 GLDN OR4C3 ADAM33 COL12A1 PCDHB14 CXXC4 C3P1 CYBRD1 MTND1P18 BCL6 RP11-101E19.7 MTCO1P9 RP11-118G23.4
RP11-505K1.1 AC114783.1 IRF2BPL BMP6P1 GGTLC4P BCL11B MSX1 RP11-1E11.2 MEDAG RBFOX1 GOLGA6L17P VDAC1P13 PPM1L RP11-1360M22.2 MYLIP ZKSCAN7P1 CYYR1 CTD-2290C23.1 TSPY2 RP11-149P14.1 MTCO3P46 RP11-439K3.4 KLF11 RP11-445P19.2 RP11-702M1.2
MTATP6P4 SYNPO2 LHX3 RP5-859I17.2 CD47 JDP2 RP13-619I2.2 SLC46A3 DSG1 RERGL TEX13A RP11-113D19.9 RMND5A COL6A1 CXCR4 SNX19P1 RP11-1003J3.1 PLSCR4 RP13-210D15.1 AC005351.1 MTCO3P18 AC106883.1 FAM166AP6 ADGRA2 MTND1P33
GRIN3A CLEC5A RNASE6 KRTAP24-1 PCDH9 MBNL2 PID1 OR5B17 FBLN7 ARGLU1 RP11-48O20.5 MTND4LP21 POU4F3 MMP27 OR7E28P ACE3P MRC2 DCN CYP2A7P1 CLDN23 RPS15AP34 H3-3A RP11-386I14.2 OMD GCH1
